Gene list: BL3967 (USP3)
Species: Homo sapiens
Database: Harmonizome dataset NURSA Protein Complexes
Set type: protein complex
Association: protein-protein complex associations by identification of protein in complex recovered using IP-MS
Measurement: protein complex by immuno-precipitation followed by mass spectrometry

Genes (70):
ACTG2, C8A, CCAR2, DDX19A, DDX5, DIDO1, DSG1, EEF2, EIF4A2, EP300, EXOSC5, FHL3, FLACC1, FLNA, H2AC7, HDAC1, HNRNPA2B1, HNRNPK, HRNR, HSP90AA1, HSP90AB1, HSPA1B, HSPA2, HSPA5, HSPA6,
HSPA8, HSPB1, HSPD1, IGFBP3, ISYNA1, ITGA7, IYD, LMNA, LRRC56, MKI67, MRTFB, NBEAL2, NDE1, NPY5R, NUCLEOLIN, NUMA1, PCBP1, PCBP2, PCBP3, PDCD2L, PLEC, PPFIA1, PPFIA2, PPP2CB, PPP2R1A,
PRPF3, PTH2R, RBBP7, RCN1, RPL14, RPL7, RUVBL1, RUVBL2, SACS, SLC6A9, TAPBP, TFG, TOP2A, TUBA3E, TUBB, TUBB2A, TUBB4B, UBA52, UBQLN4, ZNF100
